PD228701
Homo sapiens, Probes & Drugs

Targets (5):
- NPC1 (NPC intracellular cholesterol transporter 1): biochemical pActivity 5.8
- KMT2A (lysine methyltransferase 2A): biochemical pActivity 5.0
- RAB9A (RAB9A, member RAS oncogene family): biochemical pActivity 6.1
- MEN1 (menin 1): biochemical pActivity 5.0
- RORC (RAR related orphan receptor C): biochemical pActivity 5.45
